Phenotype: chemical compound accumulation: increased (iron atom)
Species: Candida albicans SC5314
Database: Candida Genome Database phenotype annotations
Parent terms: is a chemical compound accumulation: increased

Genes whose perturbation gives this phenotype (1):
- SMF11: null, homozygous diploid, classical genetics PMID:39529282
